Organism: Mus musculus
Source: miEAA, miRPathDB GO Biological process mature

microRNAs (8):
- mmu-miR-1b-3p
- mmu-miR-3097-5p
- mmu-miR-412-3p
- mmu-miR-471-3p
- mmu-miR-488-3p
- mmu-miR-151-5p
- mmu-miR-1983
- mmu-miR-669g

microRNA set: transmembrane transport
